Curated Gene Ontology annotations of one organism
Evidence codes: ISS sequence or structural similarity

mitochondrial inner membrane (cellular component, GO:0005743)
- MT-CYB (Cytochrome b): located in, ISS

Organism: Sylvilagus obscurus
